# MAPKAP1

Organism: Homo sapiens
Source: miEAA, NPInter precursor

microRNAs (2):
hsa-mir-107 hsa-mir-122
